# positive regulation of L-proline import across plasma membrane

Organism: Bos taurus
Source: Gene Ontology annotations
Aspect: biological process
Evidence codes: IEA electronic annotation

Any process that activates or increases the frequency, rate or extent of L-proline import across plasma membrane.

Genes annotated directly (1):
- CLTRN (collectrin, amino acid transport regulator): involved in, IEA

Identifier: GO:1905737
Parent terms: is a positive regulation of proline import across plasma membrane; is a regulation of L-proline import across plasma membrane
Regulates: positively regulates L-proline import across plasma membrane
